# ZNF619 (zinc finger protein 619)

Organism: Homo sapiens
Source: ChEA3 tissue library, ovary
Content: genes co-expressed with the factor in samples of this tissue

Co-expressed genes (300):
IPO7P1, RP11-832N8.1, ARL5C, WASF3, EFHD2, SPATA31G1, DIS3L, TERF2, AC008686.1, AC138645.2, RPL23AP2, PTGES3P3, NDUFB4P2, CEP164P1, EBAG9, OR2K2, BHLHE22, HNRNPA1P3, SNX18P2, RP5-1047A19.6, RP11-88E18.1, RP11-33B1.1, ZACN, RP11-428P16.2, CAP1P2,
RP11-745H7.1, OTUD4P1, HPS4, RUFY3, OAZ1, LUC7L2, CTC-512J14.5, PRELID3BP6, FTH1P3, BOD1L2, RP13-104F24.1, SSX1, NPM1P27, CTD-2022H16.3, BAIAP2L1, NPM1P51, LRRC37A, PRSS55, TMEM105, FCRLB, C3, FUT2, RP11-651J20.1, AC108479.2, PCDHGA12,
CARS1P2, RP11-478B11.2, RP11-3D23.1, RPL32P31, NDUFB4P3, RPS7P8, ZNF141, GUSBP5, CCT6P2, REXO1L4P, PDXDC2P, EIF4BP5, B3GALNT1P1, RP3-406A7.5, MTCO2P23, RP11-374I15.1, RHD, RP11-296O14.2, NDUFB4P12, OR1X5P, CTA-440B3.1, ITIH6, RP11-297L17.6, TPT1P4, CATSPER2,
RNF20, CLPS, PSMC1P13, SLC6A4, MTHFD2P4, ASIC3, R3HDM2, PDCD6IPP1, RP11-90H3.2, CTD-2522B17.8, CARS1P1, RP5-1065J22.4, HMGB3P12, WBP11P1, FKBP4P1, SLC39A6, IQCB2P, AC113404.1, RP11-1060J15.5, VHLL, RP11-209A2.1, RP11-113K21.3, CFAP97D1, DIRC1, OR1P1,
NOL8P1, HMHB1, OR6F1, RPL21P18, RP11-41L14.1, FGFR3P1, CD101, AC107983.4, SLC2A3P1, MYO15A, RPL21P40, ATG7, CIMIP7, RP11-433P17.1, OR2BH1P, CLK3, KCNAB1, OR6S1, RPL6P27, CLK2P1, TARDBPP1, KLK3, RP11-423F24.3, NCBP2AS2, GLUD1P2,
DZANK1, PHF2, RP11-90P5.1, RP11-216N14.7, CH17-8C20.5, SLC22A16, ZNF490, DBT, DR1, SUMO4, FAM86LP, RPS15AP11, RP11-384D10.1, BTF3L4P1, HAP1, RPL21P123, RP11-279O22.1, MARCKSL1P2, LL22NC03-23C6.15, HSPA8P16, KRT18P33, LL22NC03-84E4.13, AC060834.2, SRSF11, OR7E161P,
RP11-790I12.3, RP11-61K20.1, RPL7L1P9, RP11-93K22.7, MAGEE1, AFG1L, RP11-700E23.3, PNLIPRP1, TRMT112P5, RP11-2L13.1, RP11-363H12.1, USP17L12, RP11-285A15.1, RP11-950K24.2, AC006028.11, RP11-174C7.1, RP11-524L6.4, RP11-521D12.4, RP11-350G8.4, RPL7AP13, RP5-945F2.1, RP4-657M3.2, RAC1P8, RP11-569H17.1, RP11-444J21.2,
AC068657.2, CTD-2616J11.15, GARIN3, AC005626.3, RP3-357I16.1, RP11-121C1.1, RP11-341G2.3, RP4-668E10.3, RP11-265D19.8, CTD-2026D23.1, UBE2V1P10, KNTC1, RP1L1, MTATP6P30, IGLV3-15, RP11-536C10.15, RP4-562D20.2, OR4R1P, RP11-321E2.11, MTCO2P3, CELF6, RPP40P1, PGCKA1, RP11-790I12.4, RP11-453D21.1,
RP13-77O11.12, IGHVII-1-1, MTND4LP25, RP11-80F22.16, IGKV3OR2-5, RP11-38O14.6, RP1-90J20.10, RP11-449H3.3, MTND1P14, RP3-354N19.1, MTMR7, UCP3, RP11-960H2.1, IGLVVII-41-1, RP13-359K18.1, CU104787.1, CTD-2060F24.1, RP11-726G23.3, AC087499.8, RP11-71H17.1, DUXAP7, SNRPGP6, RNF138P2, RP11-358N4.5, OR10AK1P,
RHOQP3, H2ACP1, RP11-23A22.1, RP11-107P7.2, RP3-388N15.2, RP11-75A5.1, RP11-463J7.1, MTND4LP26, COX6B1P7, RP11-683L23.6, RP11-363E6.1, IGLVI-42, RP11-448N11.3, IGHV3-50, RPS27P18, IGLVIV-66-1, AP000362.1, RP11-463M14.1, AC097463.2, VN1R36P, LL22NC03-84E4.8, RP4-655L22.5, IGLV3-31, RP11-29A2.1, MTND3P24,
RP11-144A16.4, RP11-443C10.3, RPS28P1, IGHVIII-25-1, CTD-3073N11.7, RP11-286H14.1, OR5BM1P, RPL34P29, RP11-89M20.1, RP11-651H2.1, IGHVIII-26-1, IQCH, RP11-370P15.1, HLA-DQB3, RP11-567B20.1, IGHV8-51-1, RP11-541G7.4, RP5-1051D14.2, RP11-281H11.2, AF196972.10, TRAV15, AP000567.27, SNRPFP3, KRTAP8-3P, METTL8P1,
RP11-5K16.3, RP11-359P18.5, CTD-2194M22.1, RP11-168J5.2, RP3-380C13.2, RP11-163I18.2, RP11-368E13.1, RP11-745K9.2, AC114755.2, AC139712.1, RFPL4AP7, RP5-891H21.1, AC115115.4, RP11-432M8.20, RP13-34L8.8, RPS29P25, AP001506.1, RP11-626K17.2, RP1-60G11.1, RP5-905H7.4, RP5-1014O16.1, RP5-1193P9.2, AC137675.1, KRTAP19-9P, RP13-324D24.1
